Organism: Drosophila melanogaster
Source: Gene Ontology annotations
Aspect: biological process
Evidence codes: IBA biological aspect of ancestor; IDA direct assay; ISS sequence or structural similarity

Genes annotated directly (4):
- St1 (Sulfotransferase 1): involved in, IDA PMID:18256476; IBA
- St2 (Sulfotransferase 2): involved in, IBA; ISS PMID:18256476
- St3 (Sulfotransferase 3): involved in, IDA PMID:18256476; IBA
- St4 (Sulfotransferase 4): involved in, IDA PMID:18256476; IBA

GO term: sulfation
The addition of a sulfate group to a molecule.
Identifier: GO:0051923
Synonyms: sulfonation; sulfur addition; sulphation; sulphur addition
Parent terms: is a sulfur compound metabolic process
